# RPP21

Organism: Homo sapiens
Source: miEAA, NPInter mature

microRNAs (7):
hsa-miR-140-3p hsa-miR-96-5p hsa-miR-125a-3p hsa-miR-296-3p hsa-miR-1271-3p hsa-miR-182-3p hsa-miR-31-5p
